Organism: Homo sapiens
Source: Harmonizome dataset GeneRIF Biological Term Annotations
Set type: biological term
Association: gene-biological term associations from literature-supported statements describing functions of genes
Measurement: association by literature curation

Genes (1726):
AASDH, ABCA1, ABCA4, ABCB1, ABCC1, ABCC10, ABCC2, ABCC3, ABCC6, ABCD1, ABCD2, ABCD3, ABCG1, ABCG2, ABL1, ACAD9, ACADM, ACAT1, ACBD3, ACLY, ACOT12, ACOT13, ACTN4, ACTR2, ACVR2B,
ACVRL1, ADA, ADAD1, ADAM10, ADAM17, ADAM22, ADAM28, ADAMTS13, ADAMTS4, ADCY9, ADCYAP1R1, ADGRE2, ADH1C, ADH4, ADH5, ADH7, ADIPOQ, ADIPOR1, ADIPOR2, ADORA2A, ADORA3, ADRA2A, ADRB1, ADRB2, ADRB3,
AFP, AGER, AHR, AHRR, AHSG, AHSP, AIF1, AIFM1, AIFM2, AIPL1, AIRE, AK1, AKAP7, AKR1B1, AKR1C3, AKR1D1, AKT1, AKT2, ALB, ALCAM, ALDH2, ALG2, ALK, ALOX12, ALOX15,
ALOX5, ALOX5AP, ALPL, ALPP, ALX4, AMELX, AMELY, AMFR, AMH, AMPH, ANGPT1, ANGPT2, ANK1, ANO1, ANTXR1, ANTXR2, ANXA2, ANXA5, AOC3, AP1M2, AP3B1, APAF1, APCS, APEX1, APEX2,
APOA1, APOB, APOBEC1, APOBEC3G, APOC1, APOC2, APOC4, APOE, APP, AQP1, AQP4, AQP9, AR, ARHGEF12, ARNT, ARRB1, ARRB2, ARSA, ASAH2, ASB15, ASF1A, ASH2L, ASIP, ASPM, ATCAY,
ATF6, ATL1, ATM, ATOX1, ATP1A2, ATP2A2, ATP5F1A, ATP5F1C, ATP6AP2, ATP6V0D1, ATP7A, ATP7B, ATXN1, ATXN3, AURKB, AVP, AVPR1A, AXL, AZGP1, B2M, B3GAT1, B4GALNT1, BACE1, BACH2, BAD,
BAG1, BAK1, BANF1, BAP1, BAX, BBC3, BBS10, BBS12, BCL2, BCL2A1, BCL2L1, BCL2L10, BCL2L2, BCL3, BCL7A, BCR, BDKRB1, BDKRB2, BDNF, BEST1, BHMT, BID, BIN1, BIRC5, BIRC6,
BLTP1, BMI1, BMP2, BMP4, BMP6, BMP7, BMPR1B, BRAF, BRCA1, BRCA2, BRD4, BRI3, BSG, BSN, BSND, BST2, BTC, BUB1, BUB1B, BUB3, C1GALT1, C1R, C1S, C3, C4A,
C4B, C9orf72, CA9, CACNA1A, CACNA1C, CACNA1E, CACNA1F, CADM3, CALB1, CALB2, CALCA, CALM1, CALR, CALY, CAMK2A, CAMKK2, CAMP, CAMTA1, CAPN2, CAPN5, CARM1, CARTPT, CASP3, CASP7, CASP8,
CASR, CAV1, CAV3, CBL, CBS, CBX4, CCDC8, CCL1, CCL17, CCL2, CCL22, CCL3L1, CCN1, CCN2, CCNB1, CCND1, CCNT1, CCP110, CCR5, CCR6, CCT3, CD151, CD163, CD19, CD200,
CD200R1, CD209, CD22, CD24, CD274, CD28, CD34, CD36, CD38, CD4, CD40, CD40LG, CD44, CD46, CD55, CD58, CD59, CD63, CD70, CD81, CD8A, CDA, CDC42, CDC45, CDH1,
CDH2, CDH5, CDK2, CDK4, CDK5, CDK8, CDKN1A, CDKN1B, CDKN2A, CDSN, CEACAM1, CEACAM3, CELF1, CENPA, CENPC, CENPE, CES1, CFH, CFLAR, CFTR, CGA, CGB3, CHDS3, CHEK1, CHEK2,
CHGA, CHI3L1, CHIA, CHP1, CHRM2, CHRNA7, CHRNB2, CHUK, CKB, CLC, CLDN3, CLRN1, CLU, CNNM2, CNP, CNR1, CNTF, CNTN4, COL10A1, COL18A1, COL1A1, COL1A2, COL3A1, COL4A5, COL7A1,
COL9A2, COMP, COMT, CP, CPB2, CPOX, CPT1A, CR1, CRB2, CREB1, CREBBP, CRHR1, CRISP3, CRP, CRY1, CRYAA, CRYAB, CRYM, CSF2, CSF2RA, CSF3, CSNK1A1, CSNK2A1, CST3, CSTA,
CSTB, CTAG1B, CTCF, CTHRC1, CTLA4, CTNNB1, CTNND1, CTNND2, CTNS, CTSA, CTSB, CTSS, CTSV, CTTN, CUL4A, CUL7, CUX1, CX3CL1, CX3CR1, CXCL10, CXCL12, CXCL13, CXCL16, CXCL8, CXCR1,
CXCR4, CYBA, CYLD, CYP19A1, CYP1A1, CYP1A2, CYP21A2, CYP2A6, CYP2B6, CYP2C19, CYP2C8, CYP2C9, CYP2D6, CYP2E1, CYP2J2, CYP3A4, CYP4F2, DAXX, DBH, DCAF1, DCN, DDB1, DDIT3, DDIT4, DDR1,
DDR2, DDX19B, DDX39A, DDX39B, DDX3X, DDX5, DEFB1, DEFB103A, DEFB103B, DEFB4A, DEK, DENND2B, DES, DFNB33, DHFR, DICER1, DIO2, DIO3, DISC1, DKC1, DKK1, DKK3, DLAT, DLD, DLG4,
DLGAP5, DLK1, DMBT1, DMD, DMTN, DNAJB6, DNAJC6, DNASE1L1, DNASE1L2, DNASE1L3, DNASE2, DNM1L, DNMT1, DNMT3B, DOCK1, DOT1L, DPP4, DPPA4, DRD1, DRD2, DRD4, DRD5, DSG1, DSG3, DTNBP1,
DUSP13B, DVL2, DYNC1I2, DYNC1LI1, DYNC1LI2, DYNLRB1, E2F1, EBF1, EBI3, ECE2, EDA, EDAR, EDEM1, EDN1, EDNRA, EDNRB, EFHD2, EFNA1, EGF, EGFR, EGR1, EIF2AK2, EIF2B1, EIF2B2, EIF2B3,
EIF2B4, EIF2B5, EIF2S1, EIF4E, ELMO1, ELN, EMILIN1, EMILIN2, EML4, EMP3, EMSY, ENDOG, ENG, ENPP3, ENPP7, EP300, EPAS1, EPB41L1, EPB41L3, EPB42, EPCAM, EPHA2, EPHA3, EPHB2, EPHX1,
EPHX2, EPO, EPOR, ERAP2, ERBB2, ERBIN, ERCC1, ERG, ERMN, ERO1A, ERVW-1, ESR1, ESRP1, ETV6, EWSR1, EXOSC5, EYS, F10, F11, F12, F13A1, F2, F3, F5, F7,
F8, F9, FABP6, FADD, FAF1, FAM53B, FANCG, FARSA, FAS, FASLG, FASN, FBN1, FBXL21P, FBXO25, FBXO6, FCER1A, FCER2, FCGR1A, FCGR2A, FCGR3A, FCGRT, FCN2, FECH, FFAR1, FGF2,
FGR, FHIT, FKBP5, FLT3, FLT4, FMR1, FN1, FNTB, FOLH1, FOLR1, FOS, FOXE3, FOXL2, FOXO3, FOXP2, FOXP3, FPR1, FPR2, FPR3, FRA2H, FSHR, FST, FSTL3, FTH1, FTO,
FUBP1, FURIN, FUS, FUT3, FZD3, G6PD, GAB1, GABARAP, GABARAPL2, GABRA1, GABRB2, GABRB3, GABRE, GABRG2, GAD1, GAD2, GADD45A, GADD45G, GAK, GAL, GALR1, GALT, GAMT, GAPDH, GARS1,
GART, GATA1, GATA2, GATA4, GBA1, GCG, GCH1, GCLC, GCLM, GDNF, GEMIN7, GFER, GFPT1, GGH, GH2, GHR, GHRL, GHSR, GINS2, GJA1, GJB2, GLA, GLB1, GLI1, GLO1,
GLRA1, GLRA2, GLRB, GLUL, GNAI3, GNAS, GNL3, GNPTAB, GNRH1, GNRHR2, GOLGA1, GOLM1, GP1BA, GPR143, GPX3, GRIK1, GRIK2, GRIK3, GRK2, GRK6, GRM5, GRN, GSK3B, GSN, GSPT1,
GSTA1, GSTM1, GSTP1, GSTT1, GUCY2D, GYPB, GYPC, GZMB, H3-4, H6PD, HAS1, HAX1, HBA1, HBB, HBEGF, HCK, HCN1, HCN2, HCN4, HCRTR2, HDAC1, HDAC2, HDAC4, HDAC6, HDAC8,
HELT, HES1, HES5, HES6, HFE, HGF, HIF1A, HK1, HLA-A, HLA-B, HLA-C, HLA-DQA1, HLA-DQB1, HLA-DRB1, HLA-E, HLA-G, HLTF, HM13, HMBS, HMGA1, HMGA2, HMGB1, HMGB2, HMHB1, HMOX1,
HNF1B, HNRNPA0, HNRNPA1, HNRNPH3, HNRNPK, HNRNPU, HOMER1, HOTAIR, HOXA5, HP, HP1BP3, HPCAL1, HPGDS, HPN, HPP1, HRAS, HSD11B1, HSD3B1, HSP90AA1, HSP90AB1, HSP90B1, HSPA1A, HSPA5, HSPA7, HSPA8,
HSPB1, HSPB2, HTN1, HTN3, HTR1A, HTR2A, HTR2C, HTR3B, HTT, HUS1, HVCN1, IAPP, ICAM1, ID1, ID2, IDDM9, IDE, IDH1, IDO1, IFI16, IFI30, IFIH1, IFNA2, IFNAR1, IFNB1,
IFNG, IGF1, IGF1R, IGF2, IGF2BP3, IGF2R, IGFBP2, IGFBP3, IGFBP5, IGHA2, IGL, IGLC2, IGSF1, IKBKE, IKZF1, IL10, IL12A, IL12B, IL13, IL15, IL15RA, IL17A, IL18, IL1A, IL1B,
IL1R1, IL2, IL21, IL22, IL27, IL2RA, IL2RB, IL2RG, IL33, IL4, IL4R, IL5, IL6, IL6R, IMP3, IMPDH1, IMPDH2, ING1, INPP1, INS, INSR, IRF3, IRF8, IRS1, ITGA2,
ITGA3, ITGA4, ITGA5, ITGA6, ITGAE, ITGB1, ITGB3, JAG1, JAK1, JAK2, JAM3, JUN, KANK2, KARS1, KAT2B, KCNA1, KCNA2, KCNA3, KCNH1, KCNH2, KCNJ11, KCNJ14, KCNJ15, KCNMA1, KCNMB1,
KCNN2, KCNN4, KCNQ1, KCNQ1OT1, KCNQ5, KDM4A, KDM4C, KDM5B, KDR, KEAP1, KIAA1217, KIF11, KIF21A, KIR2DL2, KIR2DL3, KIR2DL5A, KIR3DL1, KIR3DL2, KIR3DS1, KIRREL1, KIT, KITLG, KLF4, KLF8, KLF9,
KLK10, KLK11, KLK3, KLK5, KLK6, KLRF1, KLRK1, KMT2A, KRAS, KRIT1, KRT14, KRT18, KRT19, KRT20, KRT5, KRTAP24-1, KYAT3, L1CAM, L2HGDH, LALBA, LAMP1, LANCL2, LBP, LCN2, LCT,
LDHA, LDHB, LEP, LEPR, LGALS1, LGALS3, LGALS8, LHCGR, LIF, LIG3, LIPC, LIPF, LMNA, LMNB2, LNPEP, LOC645468, LOX, LOXL1, LRP2, LRP5, LRP6, LRPPRC, LRRC26, LRRK2, LTA4H,
LTB4R, LTF, LUZP6, LY96, LYN, LYVE1, MAGEA1, MAGEA3, MAGEC1, MAGI1, MAL, MAL2, MAML1, MAML2, MAOA, MAP1A, MAP1B, MAP2, MAP2K1, MAP2K2, MAP2K4, MAP2K6, MAP3K14, MAP3K7, MAP3K8,
MAP6, MAPK1, MAPK14, MAPK8, MAPT, MASP1, MAVS, MB, MBL2, MBP, MC1R, MC4R, MCAM, MCL1, MCM2, MCM3, MCM4, MCM8, MCM9, MCPH1, MCTS1, MDC1, MDK, MDM2, ME1,
MECP2, MEFV, MEN1, MEP1B, MERTK, MET, METAP2, MFAP5, MFN2, MGAT5, MGMT, MGST1, MIA, MID1, MIF, MIF4GD, MIP, MIR10B, MIR124-1, MIR125B1, MIR143, MIR146A, MIR146B, MIR148A, MIR150,
MIR17, MIR181A2, MIR192, MIR199A1, MIR206, MIR21, MIR29A, MIR30B, MIR34A, MIR34B, MIR34C, MIR423, MIR495, MIR675, MIRLET7B, MITF, MKI67, MKKS, MLANA, MLH1, MLLT11, MMP1, MMP10, MMP12, MMP14,
MMP2, MMP3, MMP7, MMP9, MMUT, MOG, MPO, MRC2, MRTFA, MS4A1, MSH2, MSH6, MSLN, MSMB, MSTN, MT1G, MTA1, MTA3, MTCH1, MTFR1, MTHFD1, MTHFR, MTOR, MTTP, MUC1,
MUC16, MUC5AC, MUTYH, MYB, MYBPC1, MYBPC3, MYC, MYCN, MYH9, MYL12B, MYO10, MYO1D, MYOC, MYOD1, NAA10, NADK, NAGLU, NAMPT, NAPSA, NAT2, NBR1, NCAM1, NCBP1, NCF1, NCK2,
NCOA2, NCOA3, NCR3, NDFIP1, NDUFV2, NEDD8, NEK2, NEWENTRY, NF1, NF2, NFATC2, NFE2L2, NFIB, NFIC, NFKB1, NFKBIA, NGB, NGFR, NHERF1, NIPBL, NKX2-1, NLGN3, NME1, NME2, NMNAT1,
NNMT, NOD1, NOD2, NOG, NONO, NOS1, NOS2, NOTCH1, NOTCH2, NOVA1, NOX3, NOX4, NOXO1, NPC1, NPC2, NPHS1, NPM1, NPPB, NPPC, NPY1R, NPY2R, NPY4R, NQO1, NR0B2, NR1D1,
NR1H4, NR1I2, NR2F2, NR3C1, NR4A2, NR4A3, NRAS, NRG1, NRP2, NSFL1C, NT5E, NTRK1, NTRK2, NTRK3, NUB1, NUCKS1, NUCLEOLIN, NUP214, NUTM1, OAZ2, OBSL1, OCA2, OGA, OGG1, OGT,
OLIG2, OPA1, OPN1LW, ORC2, ORC3, ORC4, ORC6, ORM1, ORMDL3, OSBPL3, OST4, OSTF1, OTC, OTX2, OXCT1, OXTR, P2RX7, P2RY1, P2RY11, P2RY12, P2RY2, P2RY4, P2RY6, PADI3, PAGE4,
PAK1, PARD6B, PARN, PARP1, PARP10, PAX3, PAX4, PAX6, PAX8, PBK, PBRM1, PCA3, PCBP1, PCBP2, PCDH19, PCGF6, PCK1, PCM1, PCSK9, PCTP, PDCD1, PDCD6IP, PDE10A, PDGFRA, PDIA3,
PDPK1, PDPN, PDYN, PEA15, PEBP1, PECAM1, PELP1, PEX19, PEX3, PEX5, PFKFB4, PFKM, PFKP, PFN1, PGR, PHF6, PIK3CA, PIK3CG, PILRA, PIN1, PIWIL1, PKD1, PKHD1, PKNOX2, PKP4,
PLA2G2A, PLA2G5, PLA2G7, PLAGL1, PLAU, PLAUR, PLCD1, PLCE1, PLCG2, PLEC, PLG, PLK1, PLN, PLP1, PMF1, PMP22, PMS2, PNP, PNPLA4, POLB, POLD2, POLD3, POLE, POMC, POMGNT2,
PON1, PON2, PON3, POR, POT1, POU2F1, POU2F2, POU3F4, POU5F1, PPARA, PPARD, PPARG, PPARGC1A, PPBP, PPID, PPOX, PPP1CB, PPP1R13L, PPP1R1B, PPP1R9B, PPP4C, PPT1, PRDM1, PRDM16, PRDX2,
PRDX6, PRF1, PRIMA1, PRKAA1, PRKAA2, PRKACA, PRKCA, PRKCB, PRKCG, PRKCQ, PRKDC, PRKN, PRL, PRLR, PRMT2, PRNP, PROM2, PRORP, PROX1, PRSS1, PRSS3P2, PRSS8, PSAP, PSEN1, PSEN2,
PSPC1, PTAFR, PTEN, PTGDS, PTGER2, PTGER3, PTGFR, PTGS1, PTGS2, PTH, PTHLH, PTK2, PTK6, PTN, PTP4A1, PTP4A3, PTPN1, PTPN11, PTPN12, PTPN13, PTPN2, PTPN22, PTPRC, PTX3, PURA,
PXN, PYY, PZP, QRFP, RAB25, RAB6A, RAC1, RAC3, RACK1, RAD1, RAD17, RAD23A, RAD23B, RAD51, RAD51AP1, RAD9A, RAF1, RALB, RALBP1, RAMP3, RAPGEF1, RARRES2, RASSF1, RB1, RBBP4,
RBCK1, RBMY1A1, RBPJ, RCHY1, RELA, RELN, REN, REST, RET, RETN, RGS10, RGS2, RHCE, RHD, RHOD, RIGI, RILP, RIT1, RLBP1, RLN3, RMRP, RNASE1, RNASE3, RNASE7, RPA1,
RPL19, RPS3, RPS6, RRM2, RSAD2, RSF1, RSPO2, RSPO3, RTN4, RUMY1, RUNX1, RUNX2, RUNX3, RXFP3, RXRA, RYR1, RYR2, S100A1, S100A11, S100A12, S100A2, S100B, S100P, S1PR1, S1PR2,
S1PR3, SAA1, SALL4, SBDS, SBF2, SCARB1, SCGB2A2, SCGN, SCLY, SCN4A, SCN5A, SCN8A, SCNN1D, SDS, SEC13, SEC31A, SEC61A1, SELENOP, SELL, SELPLG, SEMA5A, SEMG1, SEMG2, SENP6, SENP8,
SEPTIN4, SEPTIN5, SEPTIN6, SEPTIN8, SEPTIN9, SERPINA1, SERPINA3, SERPINB3, SERPINB5, SERPIND1, SERPINE1, SERPINE2, SERPINF1, SESN2, SET, SF3B3, SFRP1, SFRP2, SFRP4, SFRP5, SFTPD, SH3D19, SH3GL2, SHBG, SHC1,
SHH, SIGMAR1, SIRPA, SIRPB1, SIRT1, SIRT2, SIRT3, SIRT6, SKOR2, SLAMF1, SLBP, SLC10A2, SLC11A2, SLC12A6, SLC13A4, SLC18A2, SLC19A1, SLC22A11, SLC22A3, SLC22A6, SLC22A7, SLC22A8, SLC23A1, SLC23A2, SLC24A3,
SLC2A1, SLC45A2, SLC46A1, SLC4A1, SLC5A1, SLC5A5, SLC67A1-AS, SLC6A2, SLC6A20, SLC6A3, SLC6A4, SLC7A4, SLC7A5, SLC9A1, SLC9A9, SLCO1A2, SLCO1B1, SLPI, SMAD1, SMAD2, SMAD3, SMARCA4, SMARCA5, SMC1A, SMN1,
SMTN, SNAI1, SNCA, SNCAIP, SNCB, SNRPN, SOCS1, SOCS2, SOCS3, SOD1, SORBS1, SORBS3, SORD, SORL1, SORT1, SOX11, SOX2, SP1, SP7, SPARC, SPG7, SPI1, SPIB, SPIN1, SPINK5,
SPINK7, SPON2, SPP1, SQSTM1, SRC, SREBF1, SREBF2, SRR, SRRM1, SRSF1, SRSF3, SRSF6, SRSF7, SRY, SSB, SSTR1, ST14, ST6GALNAC1, STAT1, STAT3, STAT5A, STAT5B, STAT6, STIM1, STMN1,
STRN, STUB1, STYXL1, SULT1A1, SULT1A3, SULT1E1, SUMF1, SUMO1, SUMO2, SYCP3, SYVN1, TACR1, TAL1, TAP1, TAS2R1, TAS2R38, TBC1D22A, TBC1D22B, TBC1D7, TBCB, TBL1X, TBP, TBX1, TBXA2R, TCF7L2,
TCL1A, TCN2, TDP1, TEAD1, TEK, TERC, TERF1, TERF2, TERT, TF, TFF3, TFPI2, TFRC, TGDS, TGFB1, TGFB2, TGFBI, TGFBR1, TGM2, TGM3, TGM7, THBD, THBS1, THBS2, THRA,
THRB, TIGD3, TIMP1, TK2, TLR2, TLR3, TLR4, TLR5, TLR6, TLR9, TLX3, TMEFF2, TMPRSS2, TMSB4X, TNF, TNFAIP3, TNFRSF10B, TNFRSF11A, TNFRSF11B, TNFRSF1B, TNFRSF4, TNFRSF8, TNFRSF9, TNFSF10, TNFSF11,
TNFSF13, TNFSF13B, TNFSF14, TNFSF18, TNK1, TNNI1, TNNI3, TNNT2, TNS2, TOP1, TOP2A, TP53, TP53BP1, TP63, TP73, TPH2, TPM1, TPMT, TPP1, TPPP3, TPST1, TPST2, TPT1, TPTE2, TRA,
TRAP1, TRB, TRDV2, TREM1, TRGV9, TRIM3, TRPA1, TRPC5, TRPM3, TRPV6, TSC1, TSC2, TSHR, TSN, TTC9C, TTF1, TTN, TTR, TUBB2B, TWIST1, TXN, TXNDC12, TXNIP, TXNRD1, TYMP,
TYMS, TYR, TYRO3, TYROBP, TYRP1, TYW2, UBA1, UBA5, UBD, UBE2I, UBE2N, UBP1, UFC1, UGT1A4, UGT1A9, UGT2B15, UMOD, UNC5B, UPB1, UQCRC1, URGCP, USF1, USH1C, USP28, USP33,
UTS2R, VAPB, VASP, VCAM1, VCAN, VCP, VDR, VEGFA, VEGFD, VHL, VIM, VKORC1, VSNL1, VSX2, VTI1A, VWF, WDR1, WDR62, WFDC2, WFIKKN2, WFS1, WIF1, WNK4, WNT5A, WNT9A,
WRN, WT1, WWOX, WWTR1, XAF1, XBP1, XIAP, XPC, XRCC5, XRCC6, YAP1, YBX1, YWHAB, YWHAE, YWHAG, YWHAQ, YY1, ZAP70, ZCRB1, ZFHX3, ZFYVE9, ZHX1, ZNF219, ZNF239, ZNF804A,
ZYX

Gene list: using
